GO term: pectinesterase activity
Species: Escherichia coli K-12
Database: Gene Ontology annotations
Description: Catalysis of the reaction: pectin + n H2O = n methanol + pectate.
Identifier: GO:0030599
Synonyms: pectin methylesterase activity
Parent terms: is a carboxylic ester hydrolase activity
Aspect: molecular function
Evidence codes: IEA electronic annotation

Genes annotated directly (1):
- ybhC (outer membrane lipoprotein YbhC): enables, IEA
